# Secondary malignant neoplasm of liver

Organism: Homo sapiens
Source: DisGeNET, all sources
Class: Neoplastic Process

Score 0.1 to 0.3 (21):
BRAF, CD44, CEACAM5, CEACAM3, CEACAM7, CTNNB1, EGFR, ERBB2, KRAS, SMAD4, MMP2, MMP9, PIK3CA, PSG2, TIMP1, TP53, TYMS, VEGFA, CXCR4, SMUG1, CD274

Score below 0.1, mostly text-mined (930):
ALB, DPYD, HGF, HIF1A, IL6, KIT, MET, NME1, PIK3CB, PIK3CD, PIK3CG, SST, PROM1, MIR21, CXCL12, SPP1, PTP4A3, FLT1, IGF2, CD82, MIR141, AFP, CDKN2A, CRP, ICAM1,
IGF1R, CXCL8, TNF, DDX53, ALK, KLK3, TYMP, FOLH1, IFNB1, MUC1, PTEN, S100A4, STAT3, VIM, CLDN2, SMR3B, MIR200C, AKT1, BCL2, CDX2, ELK3, EPHB1, IGF1, IL2, CXCR2,
MLH1, MMP1, MSH2, SERPINE1, ABCB1, PTGS2, CCL2, CCL5, CCL20, SLC2A1, SLC6A2, TGFB1, TIMP3, SCO2, FSTL1, RASSF1, KRT20, MIR143, H3P10, ACTB, ANGPT2, APC, ARR3, AXL, CEACAM1,
BRCA2, CALM1, CALM2, CALM3, CASR, KRIT1, CHGA, CCR1, CCR6, CCR7, CTLA4, CXADR, DCC, EGF, ERBB3, ESR1, F3, FASN, FGFR1, FGFR2, FN1, GNA12, GRN, FOXA2, ONECUT1,
TNC, IGFBP2, ITGAM, ITGB1, LGALS3, MEN1, MGMT, MMP7, PCNA, PLAG1, PRKAR1A, MAPK1, MAP2K7, PROS1, RRM1, SPG7, UMPS, NPEPPS, NR1I3, TRIM13, YAP1, HPSE, ANGPTL2, PSAT1, CAMKMT,
NANOG, AZIN2, GADL1, MACC1, MIR107, MIR122, MIR125A, MIR146A, MIR181A2, MIR20A, MIR203A, CXADRP1, HOTAIR, AGT, AKT2, ALDH1A1, ANXA2, FAS, FASLG, ART1, ATF3, BAX, CCND1, DDR1, CAV1,
CD68, CHRM3, CLDN7, DLD, S1PR1, EPHB2, ERCC1, EREG, ETV4, EZH2, FOXM1, CXCL1, HSPA5, ID1, IGFBP1, PDX1, ITGA5, ITGAV, KCNQ1, KDR, KIF22, LAMA5, LOX, TACSTD2, EPCAM,
MMP11, MMP13, MPL, MT-CO2, MUC2, MYC, CEACAM6, NTRK2, PDK1, PECAM1, SERPINF1, PLAU, PMP22, POU5F1, PPARG, MAPK3, PSMA7, S100A6, S100B, CCL7, CCL15, SDC2, SELE, SLC1A5, SNCG,
SRC, ADAM17, ZEB1, TIAM1, TNFRSF1B, TTF1, TWIST1, UPP1, EZR, WEE1, WNT2, WNT5A, SCLC1, MIA, BAP1, SPARCL1, PARG, TNFSF14, TNFSF10, TNFRSF10B, IQGAP1, NRP1, IL32, MSC, ACTR2,
CLEC4M, LILRB1, TBC1D9, USP22, SETD2, OBP2A, AICDA, NDRG2, APOBEC3G, GAS5, TBL1XR1, COL18A1, MTDH, H19, LIAT1, MIR10B, MIR182, MIR192, MIR198, MIR210, MIR214, MIR215, MIR29C, MIR30A, MIR34A,
MIR99B, MIR429, MIR493, POU5F1P3, POU5F1P4, MIR638, POTEF, CCR2, HPP1, MIR885, CD24, COMETT, CLMAT3, MTCO2P12, SERPINA3, ASIC2, ACOX1, ADARB1, PARP1, AGER, AGTR1, NR0B1, ALCAM, ANGPT1, ANPEP,
ANXA1, ANXA5, APAF1, APLP2, AQP4, AQP5, AR, AREG, RHOA, ARHGDIB, BMAL1, STS, ASAH1, ASCL1, ASCL2, ASS1, ATM, ATOH1, ATRX, AZGP1, BAAT, BAG1, BGN, BID, BMI1,
BMP7, TSPO, C1QBP, C5, CA9, CALR, CAPS, CASP3, RUNX2, RUNX1T1, RUNX3, CCKBR, CCND3, CCNE1, CCNG1, CD1A, CD9, CD28, CD34, CD36, ENTPD1, ENTPD5, CDC42, CDH1, CDK2,
CDK7, CDK8, CDKN1A, CDO1, CFTR, CEACAM4, CHGB, CKB, CLU, CCR3, CCR5, COL1A2, COL11A2, CPE, CRH, CRK, MAPK14, CSF1, CSF3, CTNND1, CTSD, CTSL, CYP1A2, CYP2B6, CYP2C19,
CYP3A4, DHFR, DPP4, DPYSL3, ATN1, DUSP6, DVL1, E2F1, ECM1, LPAR1, EPHA2, EMX2, ENG, ENO2, EP300, EPHA4, ERBB4, ESR2, ETS1, ETV1, F2RL1, F10, FABP3, FGF2, FGF7,
FGF13, GPC5, FGFR4, FHIT, FLI1, FLNA, FLT4, FPGS, MTOR, GAST, FUS, FUT5, FUT7, GAPDH, GATA6, OPN1MW, GGT1, GH1, GPC3, GLB1, GLG1, GLI1, GNA11, GNAQ, GNAT1,
GPI, GPLD1, CXCR3, CXCL3, GRPR, GSN, GSTT1, GZMB, H2AX, HBB, HCRTR1, HDGF, CFH, NRG1, HK2, HNF4A, HOXA7, HOXA11, HOXC8, HP, HPN, HSPA9, HSP90AA1, HSPD1, HSPG2,
IARS1, IDH1, IFI27, IFNG, IGFBP7, CCN1, IL9, IL13, IL15, IL15RA, IL16, CXCL10, EIF3E, ITGA2, ITGAL, ITGB2, KISS1, KNG1, KRT19, L1CAM, LAG3, LAMB3, RPSA, STMN1, LCK,
LCN2, LEP, LGALS1, LGALS3BP, LGALS9, LIPC, BCAM, TM4SF1, NAA10, MAD2L1, SMAD2, SMAD7, MAGEA3, CD46, MDK, MDM2, RAB8A, CD99, MIF, AFDN, MME, MMP12, MMP14, MPZ, MSN,
MST1, MSX1, MSX2, MT-CO1, MTHFR, MUC5AC, MMUT, MYOG, NAB2, DRG1, NEDD8, NEDD9, NELL1, NEK2, NHS, NOS1, NOS2, NOTCH1, NPY, NOTCH3, NOTCH4, NPR3, NPTX2, NRAS, YBX1,
NTRK1, DDR2, NUP98, NR4A2, OGG1, P2RX7, SERPINB2, PAM, PAX6, SERPINA5, PCYT1A, PDCD1, PDE4D, PDGFRB, PDK4, SLC26A4, PER1, PGR, PKLR, PKM, PLG, PLSCR1, PRRX1, PODXL, POU1F1,
PPARD, PPBP, PPP1R3A, PPP4C, SRGN, PRKAA2, MAP2K1, PRL, KLK7, KLK6, PSMD7, PSMD9, PSMD10, PTCH1, PTGDS, PTH, PTK2, PTK7, PTN, PTPN11, PTPRF, PTX3, PXN, RAB5A, MOK,
RAG2, RARB, RARRES2, PLAAT4, RBBP4, RBBP6, RET, ROBO1, RPLP0, RPS6, S100A1, SAFB, SCN10A, CCL21, CCL22, CCL25, SEMA3F, MAP2K4, SGCB, ST6GAL1, SLC5A5, SLC20A1, SMPD1, SNAI1, SOX2,
SOX3, SOX10, SP1, SPARC, SPINK1, SSTR2, STAT6, AURKA, STK11, TAC1, HNF1A, HNF1B, TCF21, CRIPTO, CRIPTO3, TEK, TFCP2, TG, TGFB1I1, TGFBR1, TGFBR2, TGM2, THBS1, THPO, TIMP2,
NKX2-1, TLR2, TLR4, TSPAN8, TM4SF4, TMSB4X, TNNI3, TPD52, TPO, HSP90B1, UCHL1, VCAM1, WNT6, YES1, MZF1, ZBTB16, ZNF217, LEPQTL1, TFEB, AIMP2, TFPI2, TUSC3, PSCA, SHOC2, ADAM12,
PDHX, FOSL1, HMGA2, USP9X, SMC1A, FZD6, ULK1, DYRK2, PPM1D, PPFIA1, CST7, BHLHE40, CADPS, TP63, BECN1, PEA15, GPAA1, ADAM9, TNFRSF14, TNFRSF6B, TNFRSF10A, SEMA5A, SYT7, CLDN1, USP6,
MTA1, TMSB10, ARHGEF2, DCLK1, AURKB, PTTG1, CD83, SLIT2, ADIPOQ, GRAP2, ABCG2, TBX4, PAGE4, GDF15, GTF2IRD1, CLOCK, TRAF4, ZEB2, GAB2, MFAP3L, NUAK1, IQSEC1, RBM8A, ARL4C, WASF2,
TENM1, ANGPTL7, MSLN, RABEPK, RTN3, LANCL1, TUBB3, DLC1, NDRG1, RACK1, SPON2, FST, ZNRD2, GLRX3, OLFM4, AHSA1, HEXIM1, PDPN, POSTN, DCTN6, GNA13, FUT9, NES, CCL27, TOMM34,
MLLT11, EBNA1BP2, CNMD, UBE2C, WIF1, PADI2, KLF8, U2AF2, MMRN1, SPART, KDM6B, ANKRD12, SATB2, SASH1, DICER1, SIRT3, SIRT1, BRD4, PRAME, ARL2BP, PADI4, RIGI, TRIM29, TMEFF2, BACE2,
RNF19A, TENM4, POLDIP2, LRIT1, PRPF31, SLC17A5, LATS2, B3GAT1, TRAPPC3, DKK3, AGO2, SLCO1B3, DBNL, PHPT1, GRHL1, RMC1, PKN3, SPANXA1, RRM2B, DELEC1, TMED7, ANGPTL4, SERPINA10, LEF1, SLC25A37,
PRRX2, VTA1, NSG2, FGFRL1, SLC37A1, TLR9, DLL4, UGT1A1, FEV, RNF111, ASPN, ESRP1, RNF43, MOB1A, FBXW7, MEG3, SOX6, OTUB1, CCDC88A, PBK, SULF2, PDGFC, SUSD2, METTL3, MUC13,
JPH1, COXFA4L2, PMEPA1, SLC12A9, ACKR3, SMURF1, CEMIP, DANCR, CBX8, NDRG3, ARID1B, PCDH10, SYT13, MRTFA, CXCL16, KMT2C, NTN4, ALX4, PROK2, PRDM14, GOLPH3, SMOC2, VSIR, ROBO3, GATM,
CHAC1, FSD1, CORO7, CERS4, LIN28A, SHCBP1, GRHL2, FRAS1, PPP1R2C, ZKSCAN3, WDR82, TRAPPC9, SLC4A9, ANGPTL6, FSD1L, BRIP1, KISS1R, AFAP1-AS1, POFUT3, SNHG7, NKD1, DCLK3, SCIN, RPPH1, WNT3A,
IL33, WDR20, B3GNT7, CLEC6A, MUC16, B3GALT5-AS1, MAL2, IL31RA, SLCO6A1, OR51E1, SLC60A1, AGR3, NKX2-3, POFUT4, DAND5, HOXA11-AS, RICTOR, PCSK9, TAB3, BCL9L, SLC9A9, TRIM59, GLM4, CLEC4D, ARMH1,
VWA2, ZFP57, AMIGO2, TICAM2, GSTK1, HNRNPKP2, FENDRR, SPINK6, MIRLET7E, MIR127, MIR132, MIR145, MIR155, MIR15B, MIR19B1, MIR200A, MIR200B, MIR204, MIR22, MIR221, MIR222, MIR23A, MIR23B, MIR28, MIR29A,
MIR301A, MIR31, MIR320A, MIR96, HPC3, PIM3, MIR133B, MIR328, MIR335, MIR340, MIR372, MIR196B, MIR361, MIR375, MIR377, MIR422A, MIR449A, MIR363, MIR488, MIR146B, MIR483, PRB2, GGTLC5P, MIR487B, MIR542,
SNORA23, MIR590, MIR625, MIR647, MIR652, MIR655, GGTLC3, GGT2P, OPN1MW2, DNLZ, SPANXA2, GGTLC4P, MIR216B, MIR708, TMEM238L, TMED7-TICAM2, LUCAT1, CBR3-AS1, OCLN, CCAT1, SNHG16, MICA, COMMD3-BMI1, OPN1MW3, MIR6775,
MIR6716, MIR6803, SNHG14, H3P23, H3P28

UMLS: C0494165
